# PD182306

Organism: Homo sapiens
Source: Probes & Drugs

Targets (4):
- OPRD1 (opioid receptor delta 1): cellular pActivity 6.36
- OPRK1 (opioid receptor kappa 1): cellular pActivity 7.44
- OPRL1 (opioid related nociceptin receptor 1): cellular pActivity 8.3
- OPRM1 (opioid receptor mu 1): cellular pActivity 7.54
